Organism: Xenopus tropicalis
Source: Alliance of Genome Resources disease annotations
Evidence codes: IEA electronic annotation

Associated genes (1):
- sptlc2 (serine palmitoyltransferase, long chain base subunit 2): implicated via orthology, IEA based on SPTLC2 (Hsa)

Disease: hereditary sensory and autonomic neuropathy type 1C
A hereditary sensory and autonomic neuropathy type 1 that has material basis in heterozygous mutation in the SPTLC2 gene on chromosome 14q24.
Identifier: DOID:0070157
Synonyms: hereditary sensory and autonomic neuropathy, type IC; hereditary sensory and autonomic neuropathy, type IC, severe; hereditary sensory neuropathy type 1C; hereditary sensory neuropathy, type IC; HSAN1C; HSAN IC
Parent terms: is a hereditary sensory and autonomic neuropathy type 1
